Organism: Homo sapiens
Source: MSigDB 2026.2.Hs, Human Phenotype Ontology

Members (20):
B2M BSCL2 COL11A1 COL2A1 COL9A1 COL9A2 COL9A3 COMP GJB2 GJB6 HYAL1 LMX1B LRP6 MATN3 MMP13 PLD4 SLCO2A1 TBXAS1 TONSL TRAPPC2

Set: HP_KNEE_PAIN
Knee pain. An unpleasant sensation characterized by physical discomfort (such as pricking, throbbing, or aching) localized to the knee. [https://orcid.org/0000-0002-0003-6754]
Exact source: HP:0030839
